Transcription factor: CRABP2 (cellular retinoic acid binding protein 2)
Species: Homo sapiens
Database: TFLink, small-scale evidence

Targets (1):
- RARA (retinoic acid receptor alpha): inferred by curator [TRRUST]; PMID 16166294, 29087512
